# KLF9 (KLF transcription factor 9)

Organism: Homo sapiens
Source: ChEA3 tissue library, ovary
Content: genes co-expressed with the factor in samples of this tissue

Co-expressed genes (300):
MAN1A1 TMX4 GATA6 ACSS3 ZEB2 CRISPLD2 RGL1 GATA4 RHOU MGARP FOXO1 PEG3 GASK1B JCAD SORBS2 CUL4B FLRT2 ZNF189 SLC46A3 ALDH3A2 GPC6 AADAC CCDC69 SERINC3 ITPR1
ALAD PLXDC2 HSD11B1 DPYSL3 APPL2 TMEM150C SMARCA1 NCOA1 ZFAND5 FKBP5 HS2ST1 SLC47A1 MAP3K5 NEK7 ADPRH MFSD6 KLHL4 STAR WI2-1896O14.1 PRKAR2B TAB3 PRKX DHCR24 TSC22D3 PCSK6
PCNX1 RP11-815D16.1 ATP1A1 TMEM229A LCN9 FOS RP11-1113L8.2 SLC6A6 PTGS2 USP13 KIF13B SMIM3 CDC14B SCD GREB1 NR5A2 ACSL4 PWWP3B INHA STOM SCARB1 MCL1 OCRL CCKBR CYP11A1
SOCS5 MBOAT4 TCAF1 ARHGAP20 ADORA2BP1 SPHKAP IL6ST PCGF5 GLDN ZNF275 PKP2 PPP1R15B ACP3 BNIP3L WNK3 NTS NUDT16 PJA2 PTPRG BACE1 NDFIP1 TMEM37 UBR3 MMD THBS4
RPL17P46 AOC3 HSD3B2 TEF AC013461.1 TRIM4 ADAMTS9 PXYLP1 MCC MSMO1 CYP51A1P2 IRAK3 TNFSF11 HSD3BP1 CMAS PER1 RAPGEF4 PLA2G12A C2CD2 PLA2G4A ABCA8 PPM1L ELK1 NT5C1A RNF14
IL1R1 RP11-12D5.2 RUNX2 C1R CCN4 NOBOX KIAA1958 PGAP1 MRO MBNL3 TMEM164 CYP51A1 CYP2AB1P CPM PHF10 PRKCH NSG1 OSMR SAMHD1 HDC CD99 SETDB2 UGP2 ST3GAL4 SDK1
FNDC4 RTL9 ECE1 ELOVL5 ELAPOR2 CTB-50E14.5 SH3PXD2B GNS AFF4 PRRG1 PROK1 PORCN SIMC1 FLVCR2 PIK3R1 C1QTNF1 LHFPL2 TMEM200A ECM2 NPTX2 MAOA HSPG2 PDCD4 SECISBP2L RAB20
PSD3 NPY5R RAB11FIP3 ZNF641 WIPF3 FHOD3 KCTD3 SERINC1 MERTK MDFIC HPCAL4 LAMA2 C1S C3orf36 SSX2IP DCAF12L2 GRAMD1B ARHGAP6 AASS MRAP GAPDHP74 AQP2 AMOTL1 GSTM3 ESYT2
CHST3 JUN KCNT2 NPY2R RP11-382B18.5 PLP1 PDE7B MBNL2 TRPC3 ENOX1 CADPS2 CCDC6 TMEM229B RASD1 RP5-1055C14.6 TBL1X PLAAT5 HIPK3 GLI3 SUN2 RP11-809N8.5 ARHGAP18 NHLRC2 TCAF2P1 PPM1H
CST2 SPARC TGM4 PNRC1 RHBDD2 SH3BP5 GREB1L PTPRN TMED10 LRRC8A CD302 CDK19 NKAIN1 HMGCS1 LATS1 SH3GLB1 ARHGAP31 PSAP ATP2B4 EGR1 WDR44 CSGALNACT1 PDGFD GSTA4 RP11-3B12.4
ITPRID2 KLF15 HIF1A NPR3 KLF6 SEMA3A ARHGEF6 TECRL AKAP7 SFRP5 FGF7 SLCO2A1 C11orf96 MAGI1 NREP CRYBG1 PAM ZBTB38 SRPX2 SCML2P2 CITED1 FAM117B RP11-498D10.8 CNST USP31
POT1 WBP1L MTATP6P11 RP1-229K20.5 LCT FOSB SGCB CUX1 GALNT15 HSPB3 HMGCR LINGO2 CTD-2104P17.1 RDX RP11-446H18.1 KCTD8 CTC-459F4.8 CCDC85A MGAT4A SGK1 LPCAT3 SCARB2 CTSO FGFBP2 PUM2
